ATG12
Homo sapiens, Harmonizome dataset Pathway Commons Protein-Protein Interactions

autophagy related 12. Autophagy is a process of bulk protein degradation in which cytoplasmic components, including organelles, are enclosed in double-membrane structures called autophagosomes and delivered to lysosomes or vacuoles for degradation. ATG12 is the human homolog of a yeast protein involved in autophagy (Mizushima et al., 1998 [PubMed 9852036]).[supplied by OMIM, Mar 2008] (NCBI Entrez Gene Database, 9140)

Link: http://www.ncbi.nlm.nih.gov/gene/9140
Set type: interacting protein
Association: protein-protein associations from low-throughput or high-throughput protein-protein interaction data
Measurement: association by data aggregation

Genes (108):
AFG3L2, APP, ATG10, ATG14, ATG16L1, ATG16L2, ATG3, ATG4B, ATG5, ATG7, AUP1, BCL2, BECN1, CAV1, CCDC12, CCDC59, CDC37, CHTOP, COL18A1, DDX6, DHX36, DOCK9, E2F1, EBLN2, EIF3A,
EIF3E, EIF5B, EPB41L5, EPRS1, EXOC2, EXOC4, EXOC7, FAM120A, GABARAP, GABARAPL2, GYS1, H2BC7, HNRNPA0, HNRNPA3, HNRNPAB, HNRNPUL1, HSD17B12, HTT, IFIH1, IMMT, KRT31, KRT82, KRTAP4-12, LMNB1, MAP1B,
MAP1LC3B2, MAVS, MAX, MCL1, MCMBP, MDFI, MOV10, MRM3, MRPL23, MRPS23, MYC, MYH10, MYH9, MYL12B, MYL6, NRBF2, NSF, OTUD4, PIK3C3, PIK3R4, PLOD2, PLOD3, PLSCR1, POP7, PTK2,
PUM2, RALB, RB1CC1, RIGI, RPL36, RPS29, RUBCN, RUBCNL, SEH1L, SERBP1, SF3A1, SF3B1, SH3GLB1, SH3GLB2, SLC27A4, SNRPB2, SRP72, SUN2, TAF1, TCOF1, TECPR1, TERF2, TGM3, TKT, TRAPPC11,
TRAPPC12, TRAPPC8, UBC, USP10, UVRAG, WDFY3, WDR82, WIPI1
